# MP_DECREASED_KERATINOCYTE_PROLIFERATION

Organism: Mus musculus
Source: MSigDB 2026.2.Mm, Mammalian Phenotype Ontology

reduction in the expansion rate of keratinocytes by cell division

Members (14):
Cdkn1b Fermt1 Ift27 Il17c Itgb3 Itih5 Pkp1 Ppard Ppp1r13l Shh Slc35e1 Tincr Tnf Trp63

Exact source: MP:0009584
